# TNFRSF5/6 -> RB1/E2F Signaling

Organism: Homo sapiens
Source: Enrichr library Elsevier Pathway Collection
Set type: genes taking part in a curated pathway
Resource: http://www.transgene.ru/disease-pathways/

Genes (16):
- CD40 (CD40 molecule)
- CD40LG (CD40 ligand)
- DAXX (death domain associated protein)
- E2F1 (E2F transcription factor 1)
- FAS (Fas cell surface death receptor)
- FASLG (Fas ligand)
- MAP2K3 (mitogen-activated protein kinase kinase 3)
- MAP2K6 (mitogen-activated protein kinase kinase 6)
- MAP3K1 (mitogen-activated protein kinase kinase kinase 1)
- MAP3K5 (mitogen-activated protein kinase kinase kinase 5)
- MAPK14 (mitogen-activated protein kinase 14)
- RB1 (RB transcriptional corepressor 1)
- TRADD (TNFRSF1A associated via death domain)
- TRAF2 (TNF receptor associated factor 2)
- TRAF5 (TNF receptor associated factor 5)
- TRAF6 (TNF receptor associated factor 6)
